GO term: long-chain fatty acid import into cell
Species: Canis lupus familiaris
Database: Gene Ontology annotations
Description: The directed movement of a long-chain fatty acid from outside of a cell into a cell. This may occur via transport across the plasma membrane or via endocytosis. A long-chain fatty acid has an aliphatic tail containing 13 to 22 carbons.
Identifier: GO:0044539
Synonyms: long-chain fatty acid uptake
Parent terms: is a long-chain fatty acid transport; is a import into cell; is a lipid import into cell
Child terms with annotated genes: long-chain fatty acid import across plasma membrane (1)
Aspect: biological process
Evidence codes: IBA biological aspect of ancestor; IEA electronic annotation

Genes annotated directly (3):
- SLC27A5 (solute carrier family 27 member 5): involved in, IBA; IEA
- CD36 (CD36 molecule): involved in, IBA; IEA
- SLC27A6 (solute carrier family 27 member 6): involved in, IBA; IEA

Genes annotated directly: involved in, IEA (4):
RPS6KB1, SLC27A1, SLC27A2, SLC27A4
